Organism: Homo sapiens
Source: Human Reference Atlas ASCT+B tables
Organ: allen brain
References: Siletti, Kimberly et al. 2022. "Transcriptomic diversity of cell types across the adult human brain." bioRxiv. https://doi.org/10.1101/2022.10.12.511898; https://doi.org/10.1101/2022.10.12.511898

Gene markers (1):
FCN1

Cell type: monocyte, allen brain
Located in: brain
